plasma cell differentiation
Bos taurus, Gene Ontology annotations

The process in which a B cell acquires the specialized features of a plasma cell. A plasma cell is a lymphocyte which develops from a B cell and produces high amounts of antibody.

Identifier: GO:0002317
Parent terms: is a mature B cell differentiation involved in immune response
Aspect: biological process
Evidence codes: IEA electronic annotation

Genes annotated directly (1):
- NFKBIZ (NFKB inhibitor zeta): involved in, IEA
